negative regulation of very-low-density lipoprotein particle remodeling
Gallus gallus, Gene Ontology annotations

Any process that decreases the rate, frequency or extent of very-low-density lipoprotein particle remodeling. Very-low-density lipoprotein particle remodeling is the acquisition, loss or modification of a protein or lipid within a very-low-density lipoprotein particle, including the hydrolysis of triglyceride by hepatic lipase or lipoprotein lipase and the subsequent loss of free fatty acid.

Identifier: GO:0010903
Synonyms: negative regulation of very-low-density lipoprotein particle remodelling; negative regulation of VLDL remodeling; negative regulation of VLDL remodelling
Parent terms: is a regulation of very-low-density lipoprotein particle remodeling; is a negative regulation of cellular component organization; is a negative regulation of multicellular organismal process
Regulates: negatively regulates very-low-density lipoprotein particle remodeling
Aspect: biological process
Evidence codes: IEA electronic annotation

Genes annotated directly (3):
- APOA1 (apolipoprotein AI): involved in, IEA
- ANGPTL3 (angiopoietin like 3): involved in, IEA
- ANGPTL4 (angiopoietin like 4): involved in, IEA
